Organism: Homo sapiens
Source: Enrichr library lncHUB lncRNA Co-Expression
Set type: genes whose expression correlates most with the named gene across public RNA-seq samples
Resource: https://amp.pharm.mssm.edu/lnchub/

Genes (100):
APLP1 ATP1A3 B4GAT1 BAIAP3 BEGAIN BEX1 BEX2 BEX4 BRSK1 BSCL2 CABP7 CALY CAMK2B CAMK2N2 CCDC181 CDK5R2 CELF3 CELF4 CHCHD6 CNIH2 CPLX2 CPT1C DISP2 DMRTC1 DMRTC1B
DUSP26 EBP EEF1A2 EID2B ELAVL4 FAIM2 FBLL1 FUNDC1 GPRASP1 GRIPAP1 HNRNPUL2-BSCL2 INA JAKMIP1 JPH4 KCNN1 KCNQ2 LIN7B MAGED1 MAP6 MAPRE3 MAST1 NAP1L5 NDRG4 NDUFB11 NYAP1
OTUD5 PAK3 PCSK1N PHOX2A PPP1R3F PQBP1 PRAF2 PSD RAB3A RAB3C RALYL REEP2 RHBDD2 RIMBP2 RIPPLY2 RNF175 RTBDN RUNDC3A SCG5 SGSM1 SHF SHISA8 SLC22A17 SLC8A2 ST8SIA3
SV2A SYNGR3 SYP SYT5 TAGLN3 TCEAL5 TCEAL6 TCEAL7 TERF2IP TMEM130 TMEM145 TMEM179 TMEM63C TSPYL2 TSTD2 UBA1 UCHL1 UNC80 UQCRFS1 USP11 USP27X WDR45 YPEL4 ZFR2 ZNF540

Gene list: LINC01284
